WIZ (WIZ zinc finger)
Homo sapiens, ChEA3 tissue library, hematopoietic

Content: genes co-expressed with the factor in samples of this tissue

Co-expressed genes (300):
ADORA2BP1, FBXW11P1, OR51B5, PPP1R2P10, TGIF1P1, AC012314.19, RP11-93O17.1, RP11-147K6.1, RP11-697N18.3, KHSRP, NACC1, U2AF2, PRRC2A, SCAF1, MTA1, PTBP1, SF3A2, NELFB, ERF, SCRIB, ZBTB12, MTSS2, MAZ, BAG6, PRR12,
NF1P11, FBXL19, HNRNPUL1, HNRNPUL2-BSCL2, SDF4, PPP6R1, ZNF598, CARM1, ATXN2L, ARHGDIA, PRPF19, TESK1, LMNB2, HNRNPL, RAVER1, PCNX3, ZNF768, ATP2B4, CHERP, PSMD3, NSMF, GANAB, CAPN15, UBR7, RBM42,
ILF3, REXO1, TRIM28, SENP3, GNB1, TRAF7, HDGF, ZC3H7B, DCAF15, PLPPR2, ZNF865, ATN1, INTS1, ACTN4, PKN1, ACTN3, NFE2L1, ANAPC2, EIF4G1, DVL1, AJM1, CCDC106, KLF16, CLUH, GSK3A,
TELO2, DNM2, CTC-281F24.5, EEF2, ZDHHC8, PPP1R9B, MTA2, ZNF777, AKT1, MLLT1, BOP1, CLPTM1, CIC, NEURL4, PPAN-P2RY11, CBARP, SLC4A2, INPPL1, YWHAG, DDX54, LRFN4, RP11-301A5.2, YKT6, CNOT12, MTCH1,
CSNK1G2, DAZAP1, MEX3D, DOT1L, NCOR2, CENPB, CALM3, ATAD3A, DVL2, ABHD17A, SBF1, MGAT4B, PPP1R12C, RPS2, CTXN1, ATP2A2, SLC39A7, TMEM259, TNPO2, BTBD2, FSCN1, SMARCD1, EIF5A, GNB2, CLSTN1,
RALY, NDOR1, AC010547.9, TLE5, SREBF2, HCFC1, CCAR2, RP11-5A19.5, LRP5, SMG5, WDR5, PIEZO1, KDM5C, ATP1A1, CTB-50L17.10, UBALD1, CNOT3, SRRM2, SYMPK, DBN1, RP11-958N24.1, PFKL, SSBP4, UBE2M, CDH24,
SEC61A1, PBX2, POLR2A, RP4-583P15.15, SRCAP, MIB2, HYOU1, FASN, ESRRA, SNRNP70, DOHH, VARS1, MAP7D1, RAB5C, UBTF, HSF1, AP3D1, TNRC18, HNRNPUL2, HMGA1, PPP1R14B, ARFGAP1, NOP9, LAMP1, CEP131,
SCARF2, H2AX, GATAD2A, CLCN7, LMF2, GJD3, LZTS2, SLC2A4RG, MEN1, ZNF628, KLC2, AP1S1, YBX1, PHRF1, ARHGEF34P, RAB35, NUMA1, COX6CP7, ABHD16B, WDTC1, TIMP2, RP11-1212A22.1, UBE2S, PPDPF, ZNF512B,
UPF1, TTYH3, DLGAP4, MAST2, NDST1, CPSF1, DGCR2, SPINDOC, PKD1P1, KLHL17, ARHGEF2, RP11-343C2.11, GRAMD4, RAB1B, ZNF358, SH3BP5L, TSC22D4, ELK1, ISY1-RAB43, PACSIN3, HMG20B, RRBP1, NOP53, GLIS2, FLII,
RAI1, SRF, TAOK2, FZR1, PTPN23, LMNB1, EIF4H, TMEM250, ZNF653, SMARCA4, FBRSL1, ACKR3, TOMM40, SLC52A2, MYH9, SKI, HIRA, ATXN7L3, RP11-277B15.1, SAFB, RTEL1, SRRT, HNRNPA0, SELENON, ATP13A1,
DGKZ, ZNF316, PCYT2, RABL6, TTLL12, RAD23B, KMT2D, HSPG2, SREBF1, SCYL1, IRAK1, FLNA, FUS, FOXP4, FBRS, VAT1, SART1, PACS1, LPCAT1, CBX8, ZNF219, CHPF2, CHD3, RPS2P5, TMEM129,
ARHGEF25, SBNO2, CTU1, PNPLA2, RAC3, STRN4, ANKRD52, TGFB1, ARVCF, HCN2, GGN, PRKCSH, PGAP6, PCBP4, CDK16, CELSR3, ACIN1, SLC7A5, LEMD2, DLST, FURIN, LLGL1, LASP1, MARK2, GOLGA2P7
